Organism: Mus musculus (genes given as human orthologs)
Source: Harmonizome dataset MPO Gene-Phenotype Associations
Set type: phenotype
Association: gene-phenotype associations from phenotyping studies of knockout mice
Measurement: association by various assays depending on phenotype

Genes (27):
- SCG5 (secretogranin V)
- FOXP3 (forkhead box P3)
- FKBP4 (FKBP prolyl isomerase 4)
- GNRH1 (gonadotropin releasing hormone 1)
- MECP2 (methyl-CpG binding protein 2)
- EPHA4 (EPH receptor A4)
- NOG (noggin)
- NHLH2 (nescient helix-loop-helix 2)
- ARID5B (AT-rich interaction domain 5B)
- HMGB2 (high mobility group box 2)
- LBR (lamin B receptor)
- LHCGR (luteinizing hormone/choriogonadotropin receptor)
- LRP2 (LDL receptor related protein 2)
- AR (androgen receptor)
- GNRHR (gonadotropin releasing hormone receptor)
- DLG1 (discs large MAGUK scaffold protein 1)
- BMP5 (bone morphogenetic protein 5)
- PTCH1 (patched 1)
- RXFP2 (relaxin family peptide receptor 2)
- HOXA11 (homeobox A11)
- PARL (presenilin associated rhomboid like)
- INSL3 (insulin like 3)
- HOXA10 (homeobox A10)
- HMGA2 (high mobility group AT-hook 2)
- RET (ret proto-oncogene)
- DHH (desert hedgehog signaling molecule)
- DNAJC5 (DnaJ heat shock protein family (Hsp40) member C5)

Set: cryptorchism
Cryptorchidism (derived from the Greek κρυπτός, kryptos, meaning hidden and ὄρχις, orchis, meaning testicle) is the absence of one or both testes from the scrotum. It is the most common birth defect regarding male genitalia. In unique cases, cryptorchidism can develop later in life, often as late as young adulthood. About 3% of full-term and 30% of premature infant boys are born with at least one undescended testis. However, about 80% of cryptorchid testes descend by the first year of life (the majority within three months), making the true incidence of cryptorchidism around 1% overall. Cryptorchidism is distinct from monorchism the condition of having only one testicle. (Experimental Factor Ontology, EFO_0004562)
Link: http://www.informatics.jax.org/searches/Phat.cgi?id=MP:0002286
